Organism: Sus scrofa
Source: Gene Ontology annotations
Aspect: biological process
Evidence codes: IEA electronic annotation; ISS sequence or structural similarity

Genes annotated directly (2):
- AQP1 (aquaporin 1): involved in, IEA; ISS
- AQP2 (aquaporin 2): involved in, IEA

GO term: cellular response to mercury ion
Any process that results in a change in state or activity of a cell (in terms of movement, secretion, enzyme production, gene expression, etc.) as a result of a mercury ion stimulus.
Identifier: GO:0071288
Synonyms: cellular response to mercuric ion; cellular response to mercury
Parent terms: is a response to mercury ion; is a cellular response to metal ion
